# Nucleus prepositus

Organism: Mus musculus
Source: Enrichr library Allen Brain Atlas
Set type: genes expressed above or below the brain average in a brain structure
Resource: http://www.brain-map.org/

Up-regulated or higher (301):
A2m, Aass, Abca13, Abca4, Abcc2, Abhd2, Acaa2, Acacb, Acad8, Ace, Acp6, Adamts6, Adap2, Adgrf4, Agxt2, Ak8, Als2, Amigo3, Antkmt, Aqp1, Arap1, Arhgap42, Asb14, Asnsd1, Atp5mc1,
Bbx, Bpifb2, C11ORF65, C19ORF18, C20ORF96, C4ORF17, C4ORF51, C9ORF64, Cab39l, Cacfd1, Ccdc13, Ccdc61, Cdc25a, Cenpp, Cep57, Cgnl1, Cimap1a, Cldn1, Cldn2, Cldn23, Clec4d, Clec4g, Clpb, Col13a1, Col4a3,
Col4a5, Col6a6, Col8a1, Col8a2, Corin, Crat, Cryba4, Csf2ra, Cspg4, Csrp2, Ctnna1, Ctrl, Cyp20a1, Dcaf11, Dgkq, Dhx29, Dnajb7, Dnajc5g, Dok7, Drc11, Dusp12, DUSP13, Ebf2, Eef1akmt2, Efemp1,
Efs, Eif2a, Elf4, Elovl7, Emp1, Eogt, Ephx1, Esrrb, Fads1, Fam3b, Fgfr4, Fggy, Fmo4, Fmo5, Folr1, Foxa3, Foxd1, Frem1, Frs3, Fxyd3, Fzd4, Gabra6, Gal3st2, Gcnt3, Gjd4,
Glb1l2, Gltpd2, Gng5, Gpr55, Gpsm3, Gramd2b, Grik4, H13, H1f8, Hcrtr2, Hephl1, Id1, Igfbp3, Igsf5, Il7r, Inmt, Iqch, Irf7, Itgb2, Itprip, Izumo1, Kcne2, Kcnk7, Kcnk9, Kdm4d,
Kif26a, Kif9, Kl, Klhl32, Krt18, Lama1, Lama5, Lamb1, Lamb2, Lamc3, Lat, Lcn9, Lgals3bp, Limd1, LOC100129924, Lrat, Lrrc34, Ly6g5b, Mab21l2, Map2k3, Mapk15, Mast4, Mbtps2, Mgat4b, Micos10,
Mkks, Mlf1, Mmut, Morn2, Mov10l1, Msx1, Musk, Myf5, Myh7, Myl12b, Ndp, Nfatc2ip, Nhs, Nkain3, Nox1, Npbwr1, Npc2, Npm3, Nrbp1, Ntrk1, Nubpl, Nucb1, Nxn, Oca2, Odad1,
Oit3, Or51d1, Or52d1, Otor, Otx2, P2ry14, Pbld1, Pbx1, Pcolce2, Pcsk4, Pdcd6, Pdcl2, Pde6b, Pdgfrb, Pdpn, Pdss2, Pdzd7, Pdzk1, Pgpep1l, Pkhd1l1, Plcd4, Plxnb2, Pnma3, Pnma5, Ppfibp2,
Prdm6, Prelp, Prpf4, Prpf40b, Prps2, Ptgr2, Ptpn18, Ptprc, Pus7, Qrich2, Rag2, Rasef, Raver1, Rbm39, Rbpms2, Rem1, Rgs5, Rgsl1, Rida, Rilp, Rin3, Rnf115, Rpl37, Rrm1, Rtl5,
Rwdd3, S1pr3, Scarf2, Scn9a, Sema3b, Shbg, Slc13a4, Slc15a4, Slc24a5, Slc26a11, Slc28a3, Slc2a2, Slc31a1, Slc35a3, Slc35d2, Slc4a5, Slc6a20b, Slco1c1, Smg6, Smpdl3a, Snapc2, Snta1, Snx22, Snx6, Sod3,
Sorbs3, Sostdc1, Sox18, Spint4, Spmap2, St6galnac2, Steap1, Stil, Stk33, Ston1, Stra6, Suclg2, Sumo3, Syn3, Syt4, TAZ, Tbc1d9, Tekt4, Thumpd2, Tinag, Tle2, Tln1, Tmc4, Tmc7, Tmco1,
Tmed6, Tmem192, Tmem237, Tmem62, Tmem72, Tns2, Tom1l1, Trat1, Trp53, Trpm3, Tsen15, Ttc12, Ttr, Tubgcp6, Ube2d2a, Vcam1, Wdr17, Wdr86, Wfikkn2, Wt1, Xcl1, Zbp1, Zcwpw2, Zfp69, Zkscan2,
ZNF616

Down-regulated or lower (300):
Chd3, Cpt1b, C16ORF70, Isca1, Nedd4l, Syt5, Cbx2, Kif2c, Wee2, Scn5a, Prss46, Igsf9, Brox, Myl6b, Mri1, Prr23a1, Mgat1, Ccnl2, Wbp2, Il31ra, Atcay, Aldh3a2, Tmem150a, C11ORF54, Hdx,
Kras, Or5a1, Pth2r, Fzd1, Usp30, Dhx32, C9ORF152, Gimap6, Eif4ebp2, Cdx1, Mfap2, Mccc2, Coro1a, Ky, Yipf5, Gga1, Stt3b, Fgd6, C14ORF105, Rab17, Dhfr, Ada, Copb1, Mrpl36, Agpat1,
Dcaf12, Fam89a, B3galnt1, Rabif, Atp23, Sorcs2, Ces5a, Svbp, Dnaaf4, Pla2g3, Zfp638, Ftsj1, Prr5, Rgmb, Ttc8, Lect2, Ssx2ip, Il23a, C1ORF56, Fbxo32, Derl1, Nxnl1, Lrit1, Dvl2, Spata1,
Lrrc2, Zscan20, Mark3, Cirbp, Tmem144, Mical2, Sirpb1a, Tmem239, Malt1, Erlec1, Arid3a, Gpr156, Fancd2, C10ORF90, Gpr39, Aup1, Sirt7, Chchd6, Tgm4, Dpf1, Larp4b, Ido2, ZNF286A, Tia1, Lrrc3b,
Alg3, C1rl, Zfp36, Mex3c, Fblim1, Agxt, Doc2b, Hsd17b4, Pank3, Eya3, Pirb, Epm2aip1, Pex7, Usp26, Rgs9, Rfesd, Cryz, Prnd, Ctps2, Lrrc40, Banp, Atxn1, Tlcd4, Cenpt, Cenph,
Csn3, C2cd2l, Htra4, Msc, Scamp4, Parp8, Sfxn2, Xpo1, ZNF334, Ttc22, Mak16, Rnase10, Guca2b, Nkd1, C11ORF49, Cdc42se1, Dnase2b, Rnasek, Nox4, Gpr3, Gpr4, C21ORF91, Trappc9, Htr6, Nup107,
Mboat2, Dtx2, Piga, Phtf2, Tesk2, Armc5, Sds, Megf6, Extl3, Pck2, Pip, FUT10, Med13l, B3gat2, Galnt13, Eif4ebp1, Zc3h18, Hrh2, Fmo2, Smtnl1, Tex101, Rfwd3, Btg3, Gatd1, Fam133b,
Kcne5, Snrnp70, Nnmt, Slc3a1, Klhdc4, Scly, Herc1, Tert, Fbxl8, Mcoln2, Cd2, Cidec, Nags, St6galnac1, Fgg, Nmi, Hrh4, Six2, Sesn2, Tmem116, Adam12, Lhfpl4, Ccdc9, Dscam, Ung,
Slc33a2, Tmem213, Olah, Cdca3, Deaf1, Med25, Lhx2, Fam167b, Atf7ip, Myom1, Nans, Slc4a1ap, Srsf11, Aadat, Med30, Pcnx1, Rbm8a, Bmp15, Alkbh7, Slc36a2, Arhgdib, LOC728637, Yipf4, Tex28, Utp23,
Derl2, Rpl35, Eif3m, Rpap2, Dctn2, Foxo1, Mmp13, C10ORF32, Hmg20a, Pole2, Aebp2, Cep57l1, Htra3, Twf1, Senp1, Nop16, Tox3, C17ORF53, Slc19a3, Cd7, Map3k15, Mrps17, Dppa5a, Rarres1, Epc2,
Morc1, Prss16, Emp3, Rnf5, U2af2, Spata2l, Maz, Cog8, S100g, Fam32a, Mprip, Slc23a1, Lrrc23, P4ha3, Dctn5, Rnf180, Araf, Lrrc42, Tagap, Plekhf1, Arpc4, Dbf4, Kbtbd4, Fndc7, Serpina6,
Gucy2c, Nudt9, Naa35, Cyria, Asb17, Polr1g, Tpk1, Litaf, Crlf1, Gdf6, Bsnd, Ereg, LOC100132146, Tecpr1, Bet1l, Chtf8, Pde8b, Sys1, Gck, Smc2, F2rl1, Apoc4, Sh3bp2, Epx, Cdca5
